Gene list: MP_ABNORMAL_PORPHYRIN_LEVEL
Species: Mus musculus
Database: MSigDB 2026.2.Mm, Mammalian Phenotype Ontology
Description: aberrant concentration of porphyrins or protoporphyrins
Exact source: MP:0011989

Members (15):
Abcg2, Hmbs, Exoc6, Spta1, Ank1, Uros, Ireb2, Sptb, Kit, Slc11a2, Cpox, Kcna1, Heph, Fech, Kitl
